# s-ethylisothiourea

Organism: Homo sapiens
Source: DSigDB
Evidence: ChEMBL activity

Targets (1):
- CYP2D6 (cytochrome P450 family 2 subfamily D member 6 (gene/pseudogene)): AC50 3981.07 nM; Potency 3981.1 nM
